Pathway: L-glutamine biosynthesis II (tRNA-dependent)
Species: Mus musculus
Database: MouseCyc, ConsensusPathDB

Genes (1):
Gatc
